# positive regulation of smoothened signaling pathway

Organism: Caenorhabditis elegans
Source: Gene Ontology annotations
Aspect: biological process
Evidence codes: IBA biological aspect of ancestor

Any process that activates or increases the frequency, rate or extent of smoothened signaling.

Genes annotated directly (1):
- gasr-8 (uncharacterized protein): involved in, IBA

Identifier: GO:0045880
Synonyms: positive regulation of hedgehog signaling pathway; positive regulation of hh signaling pathway; positive regulation of smoothened signalling pathway; up regulation of smoothened signaling pathway; up-regulation of smoothened signaling pathway; upregulation of smoothened signaling pathway
Parent terms: is a regulation of smoothened signaling pathway; is a positive regulation of signal transduction
Regulates: positively regulates smoothened signaling pathway
